Organism: Homo sapiens
Source: miEAA, GO Annotations indirect mature

microRNAs (61):
hsa-miR-6780a-5p hsa-miR-30c-5p hsa-miR-149-3p hsa-let-7b-5p hsa-let-7a-5p hsa-miR-16-5p hsa-miR-6783-3p hsa-miR-3690 hsa-miR-7106-5p hsa-miR-30e-5p hsa-miR-6799-5p hsa-miR-629-5p hsa-miR-30b-3p hsa-miR-6883-5p hsa-miR-570-3p hsa-miR-1273h-5p hsa-miR-6785-5p hsa-miR-329-3p hsa-miR-29c-3p hsa-miR-7152-5p hsa-miR-10a-5p hsa-miR-4646-5p hsa-miR-4507 hsa-miR-29a-3p hsa-miR-3689c
hsa-miR-362-3p hsa-miR-619-5p hsa-miR-30b-5p hsa-miR-6779-5p hsa-miR-3689a-3p hsa-miR-383-3p hsa-miR-30d-5p hsa-miR-4254 hsa-miR-330-5p hsa-miR-889-3p hsa-miR-7977 hsa-miR-30a-5p hsa-miR-326 hsa-miR-610 hsa-miR-6839-3p hsa-miR-6506-5p hsa-miR-4284 hsa-miR-3192-5p hsa-miR-514a-5p hsa-miR-3178 hsa-miR-3689b-3p hsa-miR-140-5p hsa-miR-4728-5p hsa-miR-3074-5p hsa-miR-29b-3p
hsa-miR-6089 hsa-miR-4683 hsa-miR-4314 hsa-miR-620 hsa-miR-1270 hsa-miR-1343-3p hsa-miR-3940-5p hsa-miR-26a-5p hsa-miR-204-3p hsa-miR-24-3p hsa-miR-8485

microRNA set: cellular response to dsDNA (GO:1990786)
